Disease: autosomal recessive progressive external ophthalmoplegia with mitochondrial DNA deletions 6
Species: Rattus norvegicus
Database: Alliance of Genome Resources disease annotations
Description: A chronic progressive external ophthalmoplegia characterized by ptosis and ophthalmoplegia as well as other clinical manifestations and multiple mtDNA deletions in muscle that has material basis in homozygous mutation in the RRM1 gene on chromosome 11p15.
Identifier: DOID:0070759
Synonyms: PEOB6; RRM1-related disorder
Parent terms: is a Progressive External Ophthalmoplegia with Mitochondrial DNA Deletions, Autosomal Recessive
Evidence codes: IEA electronic annotation

Associated genes (1):
- Rrm1 (ribonucleotide reductase catalytic subunit M1): implicated via orthology, IEA based on RRM1 (Hsa)
